Organism: Homo sapiens
Source: Enrichr library Rummagene signatures
Set type: gene sets mined from supplementary tables of open-access papers
Resource: https://rummagene.com/

Labelled up (748):
POU3F2, SDC2, FBXO32, ZNF880, COPG2, DHRS2, TOM1, RBM43, SNED1, IL6ST, ULBP2, ZNF276, LIPG, BHLHE40, PROS1, ALPP, GCC2, CBLN3, GABRE, ANXA8, GBP1, ATP8A1, IFT172, MYOF, ID2,
LAMA5, HCN2, ARRDC3, SHISA2, C5, ADAMTSL5, BLCAP, VSTM2L, IDS, WDR31, LFNG, TLR4, PAQR6, JCAD, HEG1, HSPG2, ZNF117, TLCD2, STAT2, FRMD6, SLC22A4, PDZK1P1, LMCD1, MUC5AC, MTRES1,
BMP4, SLC46A3, WBP1, PLCH1, TDG, APOBEC3D, WNT5A, LYRM2, GBP2, MYO7A, AQP3, MYOM3, PIK3R3, TNXA, SLC6A19, EYA4, KIAA1671, C1RL, KLHL4, NPHP1, PLIN4, CSAD, USP43, SLITRK6, LPIN3,
ERCC5, TPGS1, INTU, ARMC9, MARCKSL1, SLC2A14, MZF1, APOBEC3H, OSBPL7, B3GNT3, CPEB3, CYBA, STRA6, MED23, PTPRS, LATS1, NPDC1, GALNT5, LZTFL1, SYTL2, SKIL, PRICKLE2, ATP2A1, CDC42EP3, KAT2B,
LIPH, CAMK1D, PLXNB3, RIPK4, RAB11FIP1, PLXNA1, TRIOBP, SHC1, AKR1C1, BTBD19, IQCK, PLEKHH1, IL10RB, ZFC3H1, ZNF726, SYNPO, WDR83, NPEPL1, GSN, PYGB, HBP1, NAGLU, SLFN12, MT-ATP8, AACS,
DNAJB9, TAF11, MEIS3, DICER1, TENT5C, IGIP, GMIP, CBR4, CREBRF, SLC2A6, DNAL4, WNK3, PIAS3, EME2, TP53INP2, MEIS1, RHOB, SATB1, BPHL, PSMB9, TMC8, DOCK9, SLC27A3, JUP, PEX11B,
ARL4C, SLFN5, LAMC2, MXRA8, TACC2, ZIC2, ZNF728, TSC22D1, DCP2, PLXND1, HHAT, BAMBI, SMIM19, SFXN3, GOLGB1, RNF213, ZNF732, DYNC2LI1, LY6G5B, TMEM231, FIBCD1, NMRK1, APOL2, PEX11A, EFR3A,
ADM, INPP5D, LIPA, HES1, ATG16L2, COL6A3, DYRK1B, GBP3, MAP1A, ZNF583, TNFRSF19, MLYCD, TP53INP1, IQCH, CSF1, KIAA1217, SLC25A53, FBXO16, ACVRL1, OLFML3, INHBB, EFR3B, AHR, SLC25A45, RAB43,
LTBP2, TNIK, TRIB2, PPM1H, SARDH, LTK, AKR1C3, SACK1A, SLAMF7, TRANK1, PLXDC2, PIK3C2B, SAMD9L, VIPR1, TLR3, ENTPD7, SPSB2, IDUA, APOL1, SYNJ2, PGPEP1, NAV1, DNAH2, UBXN11, ALDH3A1,
TPRG1L, IGDCC4, DUSP16, MARF1, APOBEC3G, SLC38A9, RAET1E, SLC67A1, SLC16A5, LAMA4, RAB27B, TTLL3, KALRN, NPR3, RNF170, CTXN1, PKD2, DDO, RSRP1, IKZF2, ANGPTL4, IL1RAP, TCEA2, ANKRD42, RAB30,
ACAD10, DNAAF9, L3HYPDH, CCNT2, SYS1, PAX8, VGLL4, ADAMTS17, ZNF488, ATOSA, PLEKHG3, IRX5, SLC49A3, SEMA3C, ABCA1, ERI2, ARHGAP40, PARP14, CNNM2, CCNG2, CFAP263, TRPM4, B9D1, PAFAH2, SLC30A1,
SEZ6L2, ZBTB37, SCP2, SWT1, ANXA8L1, ABCD1, NUAK1, PARD6B, AGR2, IFI44L, PARP10, MPND, ZNF716, LPCAT2, ARSG, BMP1, FOXO4, MAOA, RGL1, SNAI2, ETFRF1, ZNF420, PCMTD1, IFITM10, SERPINA1,
GPR37, SSH3, MICALL2, PNPLA7, RAB40B, MXD1, EPB41L4A, PLAT, AFAP1L2, LONRF3, TMTC1, NR1D1, ZNF703, KIAA0232, SYT17, CDH11, SMIM14, LRP5, QPCT, ENPP2, KDM5B, AVL9, IFT43, CD82, SIDT1,
BTBD9, TMEM150A, FBXO36, DRC9, NIPAL2, NAT2, PCYT2, ARHGEF6, NKX3-2, PSTK, MVP, ZNF467, GALNS, CD302, PBX1, RAB40AL, IRF2BP2, CYBRD1, CLN8, SCG2, WIPI1, DZANK1, ZNF490, ETFB, FMOD,
COL4A1, ENDOV, TENT5A, CYP4V2, KIAA0319L, LRP10, SCARF1, MX2, SEC14L2, PIM2, HMGA2, ABCC2, ADGRF5, SPTBN5, TMEM135, CPEB4, HMGCS1, F13A1, SLC12A9, DPYSL2, COL5A2, F2R, NFKBIZ, SORBS2, GGT5,
RAET1L, ITGB4, ZNF90, GPR158, RIC1, CGNL1, YPEL5, SRGAP3, CREB3L1, NSUN3, FBLN1, COL6A1, LIG4, SCN2A, LAMB2, PLCB1, ASIC3, HSF4, NOXA1, RWDD2A, H2AC8, MFGE8, EPB41L4B, ABCG1, SIGIRR,
MAP3K14, MEIS3P1, RETSAT, TNRC6B, ATP10A, YOD1, NR2F1, CCDC69, PBXIP1, CALCOCO1, NMNAT2, PTK6, RNF103, JAG2, AMT, PARD3B, MAGI1, GALT, KAZALD1, IGFBP1, ADAMTS15, TRIB1, TNFRSF14, OSGIN1, SUSD2,
SOX4, CEBPD, VAMP1, RHOV, KLHL24, SREBF1, MINDY2, KIF3B, OTUB2, RUFY3, COBL, CEP126, EDA, BANK1, MILR1, CLSTN3, MORC4, BBS12, RASA1, IRF1, TRIM2, TM7SF2, MPV17, PDK4, TGFB2,
APOBEC3B, FAM185A, FBXL13, GIPR, HTRA3, TAPBP, PTPRE, PPARG, NUDT12, TPP1, COL7A1, TMEM53, COG8, SIPA1L2, KIF9, SLC38A4, PLCH2, POLI, BLZF1, IFIH1, APOL6, GALNT10, CLDN1, SYNE1, NBEAL1,
CXXC5, KRABD5, COL18A1, ZBTB3, ZNF708, COL5A1, BDKRB2, IGFN1, FOXQ1, ERCC6, PNMA2, ABCC3, BCL6, RASGRP3, GPR155, SEMA3A, KCTD1, IQGAP2, COL6A2, P2RX6, RMDN2, S100A6, H2AC4, APOOL, CACNA1H,
DPCD, NRP1, SGSH, TRIM8, COL1A1, SHPK, DNAH5, ZNF718, FAM13B, SLC26A1, C1QTNF6, SAT1, HOMEZ, PGF, FBXL8, PDGFRB, LGALS3, LRRC27, SPDEF, DNAJC27, USPL1, SLC67A2, DHX58, DUSP6, MTMR3,
RAB26, SGPP2, PNPLA3, ITGAV, ELFN2, CTSD, ALS2CL, ZFYVE28, SSBP2, IL17RB, FLNB, TNXB, SLC2A3, ZMAT3, MRC2, H2BC5, SHROOM2, MX1, ARL6IP5, ZC3HAV1L, FHL1, HIVEP2, IQSEC2, SPTB, JAG1,
APOL3, TCP11L2, RBM48, CFP, ZNF595, SPRED1, GLCCI1, HEXIM1, DYSF, ADGRG2, OBSCN, FGGY, ZNF18, GPR135, LAMB1, FMN1, BRWD1, TMEM87A, MYD88, ADAMTS9, AMIGO2, LPAR2, AKR1C4, HIVEP1, PODXL,
MOK, DST, PTGFR, OAS1, MEIS3P2, AVIL, RAB40A, CCDC78, CRELD1, NAT14, APOL4, AMMECR1, LMNTD2, SULT1C2, PITPNM3, PCED1B, PPARA, LURAP1L, ITPR2, GPRC5C, TANK, DBP, SHTN1, NABP1, CSNK1G1,
GFPT2, TMEM63C, PLPP3, CFAP44, ZSWIM8, TNS4, SHANK2, NCOA3, PLA2G6, STK32A, SLC26A6, ULBP3, ZNF605, PECAM1, TIRAP, ABCC1, PLSCR4, CHURC1, IFT80, CSGALNACT1, TPCN1, SNCG, TGFBR3, KDM6B, PNRC1,
MAFA, MTHFR, SHH, ZC3H12A, SELENOM, ALDH3B1, MYH15, DENND4C, NEBL, NFAT5, HMBOX1, ARHGAP31, THBS3, TNFRSF21, DUSP18, ATOH8, ZNF397, ABCA3, DEPTOR, ZBTB34, EVI2A, MUC5B, IGFBP6, MLPH, PPP2R5B,
PSMB8, CLIC3, TMEM184A, KLHL28, KBTBD3, PRAF2, PCDH7, DPYSL3, ABTB2, RFX3, GPR153, S100A4, LPAR5, SPACA9, CSNK2B, CLBA1, ATP8B3, FHDC1, MEGF6, RAET1G, NAT1, ALPG, ULBP1, DNAAF3, TOGARAM1,
CPA4, APOBEC3F, EPAS1, SESN3, SPRED3, DIO2, ATXN1, ZNF341, RAP2C, PDGFA, ABCA7, AHNAK, PMEPA1, FN1, MEX3B, ACSS1, SLC25A42, SLC24A1, NTN4, PTPRM, SUOX, INSIG1, PARP9, EEIG1, PLOD2,
SPATA7, CASD1, POLD4, NPTXR, RNF207, ANKRD46, HAS3, PLCD3, DMPK, RSPH3, SDR16C5, SPTLC3, UBE2H, BFSP1, DKK3, CABLES1, YPEL2, LIPT1, SLFN12L, ASPHD1, MXD4, GGPS1, SLC35F5, LACTB, RAB36,
PDZK1, DENND6B, PON2, FBN1, BCL3, IL18BP, RAB3A, PKIB, PLD1, AHNAK2, UPK3B, ST3GAL5, TTN, SBK3, ETV6, TFF3, HIPK2, SHFL, PFKFB2, PLEKHA7, ALPI, GRAMD2B, AKR1C2

Gene set: PMC10354099-41392 2023 1487 MOESM6 ESM.xlsx-Table S5 DEG List-shATF1 1 UP
Study: PMC10354099
